LINC00706
Homo sapiens, Enrichr library lncHUB lncRNA Co-Expression

Set type: genes whose expression correlates most with the named gene across public RNA-seq samples
Resource: https://amp.pharm.mssm.edu/lnchub/

Genes (100):
ADGRF5, AMPD3, ANKDD1B, AQP6, ARHGAP18, ARL6, ATP6AP2, ATP6V0A4, ATP6V0D2, ATP6V1A, ATP6V1G3, AVPR1A, BSND, C12orf75, C3orf18, C4orf36, CCDC178, CKMT2, CLN8, CLNK, CNTNAP5, COX7A1, COX7B, COXFA4, DEFB1,
DMRT2, DUSP15, FAM24B, FBXL17, FGF9, FOXI1, FOXI2, FXYD2, FXYD6-FXYD2, GABARAPL1, GPAT3, GPRC6A, GRB14, KCNMB2, KIF21A, KLHL3, KRTAP5-3, KRTAP5-8, LIMS3, LIMS4, LITAF, LOC107983987, LRRC14B, MCCD1, MOB1B,
MPC1, NDUFA6, NDUFAF5, NUPR2, NXPH2, OGDHL, OR4C46, OXCT1, PACRG, PDE1C, PIP4P2, PLCG2, PLEKHB2, PMPCB, PPARGC1A, PRKAG2, PTGER3, PTPN20, PVALB, PXK, RAB40AL, RAB40B, RCAN2, RFK, SDHAF4,
SLC4A9, SLIT2, SMIM11, SMIM11B, SMIM34, SMIM5, SNTB1, SPX, STAP1, SYT10, TANGO2, TBC1D1, TBC1D14, THSD7A, TIMD4, TMEM101, TMEM116, TMEM213, TMEM255A, TMEM38A, TMEM61, TMPRSS7, UBE2Q2P16, UBE2QL1, UMAD1
